intestinal stem cell homeostasis
Homo sapiens, Gene Ontology annotations

Any biological process involved in the maintenance of the steady-state number of intestinal stem cells within a population of cells.

Identifier: GO:0036335
Parent terms: is a homeostasis of number of cells
Aspect: biological process
Evidence codes: IEA electronic annotation; ISS sequence or structural similarity

Genes annotated directly (6):
- TMEM63B (transmembrane protein 63B): involved in, ISS; IEA
- LPCAT3 (lysophosphatidylcholine acyltransferase 3): involved in, ISS; IEA
- PLA2G10 (phospholipase A2 group X): involved in, IEA
- NOD2 (nucleotide binding oligomerization domain containing 2): involved in, ISS
- PLA2G2A (phospholipase A2 group IIA): involved in, ISS
- ZNHIT1 (zinc finger HIT-type containing 1): involved in, ISS; IEA
